Transcription factor: ZNF30 (zinc finger protein 30)
Species: Homo sapiens
Database: ChEA3 tissue library, osteoblast
Content: genes co-expressed with the factor in samples of this tissue

Co-expressed genes (299):
FCF1P2, SPARC, AMMECR1L, ZNF146, ALKBH8, TFCP2, ZFP69B, PDPK1, MFAP3, ZFP69, UTP14C, HIPK1, RP11-835E18.4, FKBP14, PAFAH1B1, VCPKMT, CCNJ, KLHL20, RIOX2, ZNF45, SH3GLB1, MTMR9, SEC24D, ZNF816, GSPT2,
PABIR1, YWHAG, FAM168B, PRDM2, RC3H2, SLC38A1, KIF1B, ZNF569, UBE3C, USP46, MBLAC2, C5orf24, RNF216, SERPINH1, SLC67A2, ZMPSTE24, ADSS2, ZNF260, SLC37A3, EFCAB10, ZMYND11, DESI2, YME1L1, MAPK1, KLF6,
ZNF134, IREB2, CCDC47, ARHGAP42, ZSCAN21, SCYL2, DICER1, AADAT, CTA-253N17.1, GAREM1, ACTR2, TASOR2, CCDC126, SRPRB, WWP1, BMS1P16, ARCN1, SLC1A4, TMEM181, TRAM1L1, GPAT4, TOR1B, KPNA3, ATAD1, WNK3,
PGM3, AZIN1, ADAMTS2, ALG6, ZNF582, TMEM117, RNF14, ANO6, AC006449.1, AC006449.2, NAP1L3, FBXO30, E2F3, ZSCAN32, ATXN1L, SGPL1, WDR82, SEC24B, KLHDC10, MSRB3, USP38, ELMOD2, ZNF879, FAM120A, PRKACB,
ELMO2, ZNF112, DDI2, SDC2, WDR47, PLEKHA8, PPP1R15B, NARS1, STK39, FAN1, OTUD4, RAB14, KDM1B, RNF6, RAB7B, MTDH, ZNF547, SLC45A4, PPP2CB, EDIL3, PPIC, FAM220A, ZNF416, NFYA, VPS26B,
IDE, PIGM, ZNF507, ZNF532, DNAJC3, COL5A2, SLC30A5, TMEM167B, RIT1, MTPN, FSTL1, TM9SF3, ZNF155, JADE3, TNKS2, PRPS1P2, WDR41, BMP1, NECTIN1, ABHD13, SDAD1, BICD2, GCC1, CDH12P2, KLHL9,
MAP10, ARHGEF2, TDG, COL1A1, ATL1, COG5, TMEM167A, ANKRD52, SMIM13, PKDREJ, DPY19L3, SNX4, DACT1, SHOC2, PRR5L, ZNF24, ELAC1, PARVA, PDIK1L, PITX2, TES, MAP4K5, RPL23AP81, SSR1, NPTN,
STK17A, EDEM3, ZNF454, RP11-490K7.4, TSSK5P, CRK, DUSP8, UBLCP1, SLC35C1, ABCB10, SBDS, ZNF41, SERP1, FASTKD1, ZNF597, ZBED4, ZNF425, ARPC5, TMEM168, HIVEP1, DSP, PUM2, METTL4, PJA1, KMT5B,
FAR1, KDELR2, ZNF420, DAGLA, KBTBD8, ZNF491, AC006116.27, HEATR5A, MMP16, TMX3, EN1, MAGT1, ZNF287, ATXN7L3B, MTMR2, SLAIN2, ZNF614, TTC23, CDK6, ZNF649, LIG4, TSTD2, RDX, OCRL, KRAS,
HSPA8P4, TMEM267, RWDD4, ZNF322, NUDT10, ANKRD13C, PAPSS1, DEGS1, ZNF613, XXYLT1, RAB6A, BEND3P3, AMMECR1, DHX36, ZNF827, EXTL2, NCKAP1, BCAR3, SPECC1L, MAN1A2, RAB18, MACO1, CAMSAP2, SH3PXD2B, EIF4G2,
HMG20A, USP47, ATP5PBP5, SSH1, JKAMP, CNKSR2, NEMF, KLHL42, AL022067.1, ZNF616, GPR107, MORC2, TAGLN, MINAR1, CEBPG, ZDHHC5, ACVR1, LUZP1, ZBTB6, WDR88, SYNJ1, GNL3LP1, PLS3, AFAP1, NKAPL,
MTF1, PLAC8L1, LATS1, POLR3B, PSAT1, KCTD15, CUL1, SORT1, SEPTIN11, RP3-468K18.6, ABRAXAS2, FHAD1, ELP1, PEG3, CNN3, MARS1, ASNS, VCAN, PAK2, LRP12, PEX11B, LANCL3, NIPA2, RAB23
